Organism: Homo sapiens
Source: miEAA, GO Annotations indirect mature

microRNAs (215):
hsa-let-7b-5p, hsa-miR-106b-3p, hsa-miR-10a-5p, hsa-miR-1183, hsa-miR-1233-5p, hsa-miR-124-3p, hsa-miR-1249-5p, hsa-miR-125b-5p, hsa-miR-1275, hsa-miR-1296-3p, hsa-miR-130b-5p, hsa-miR-1321, hsa-miR-141-3p, hsa-miR-149-3p, hsa-miR-149-5p, hsa-miR-1537-5p, hsa-miR-17-3p, hsa-miR-181b-2-3p, hsa-miR-181b-3p, hsa-miR-185-3p, hsa-miR-1908-5p, hsa-miR-193b-3p, hsa-miR-193b-5p, hsa-miR-200a-3p, hsa-miR-203a-3p,
hsa-miR-208a-3p, hsa-miR-208b-3p, hsa-miR-218-5p, hsa-miR-221-5p, hsa-miR-2276-5p, hsa-miR-2355-5p, hsa-miR-25-3p, hsa-miR-26a-5p, hsa-miR-27a-3p, hsa-miR-27b-3p, hsa-miR-29a-3p, hsa-miR-30a-5p, hsa-miR-3120-5p, hsa-miR-3126-5p, hsa-miR-3156-5p, hsa-miR-3170, hsa-miR-3173-3p, hsa-miR-3184-5p, hsa-miR-342-3p, hsa-miR-34b-3p, hsa-miR-361-3p, hsa-miR-3621, hsa-miR-3622b-5p, hsa-miR-3658, hsa-miR-3667-3p,
hsa-miR-3679-3p, hsa-miR-3691-5p, hsa-miR-376b-5p, hsa-miR-376c-5p, hsa-miR-378j, hsa-miR-412-3p, hsa-miR-423-5p, hsa-miR-4251, hsa-miR-4256, hsa-miR-4270, hsa-miR-4300, hsa-miR-432-3p, hsa-miR-4323, hsa-miR-4418, hsa-miR-4420, hsa-miR-4433a-3p, hsa-miR-4433b-3p, hsa-miR-4441, hsa-miR-4481, hsa-miR-4492, hsa-miR-4496, hsa-miR-4498, hsa-miR-4508, hsa-miR-4510, hsa-miR-4511,
hsa-miR-4525, hsa-miR-455-3p, hsa-miR-4659a-3p, hsa-miR-4659b-3p, hsa-miR-4665-5p, hsa-miR-4695-5p, hsa-miR-4718, hsa-miR-4720-5p, hsa-miR-4723-5p, hsa-miR-4728-5p, hsa-miR-4738-3p, hsa-miR-4739, hsa-miR-4745-5p, hsa-miR-4750-3p, hsa-miR-4752, hsa-miR-4753-3p, hsa-miR-4756-5p, hsa-miR-4768-3p, hsa-miR-4768-5p, hsa-miR-4779, hsa-miR-4781-5p, hsa-miR-4782-5p, hsa-miR-4799-3p, hsa-miR-484, hsa-miR-496,
hsa-miR-4999-5p, hsa-miR-499a-5p, hsa-miR-5001-5p, hsa-miR-5008-5p, hsa-miR-5010-5p, hsa-miR-5089-5p, hsa-miR-509-3-5p, hsa-miR-509-5p, hsa-miR-518c-5p, hsa-miR-521, hsa-miR-539-5p, hsa-miR-548a-5p, hsa-miR-548ab, hsa-miR-548ad-5p, hsa-miR-548ae-3p, hsa-miR-548ae-5p, hsa-miR-548ah-3p, hsa-miR-548aj-3p, hsa-miR-548ak, hsa-miR-548am-3p, hsa-miR-548am-5p, hsa-miR-548ap-5p, hsa-miR-548aq-3p, hsa-miR-548aq-5p, hsa-miR-548ar-5p,
hsa-miR-548as-5p, hsa-miR-548au-5p, hsa-miR-548ay-5p, hsa-miR-548b-3p, hsa-miR-548b-5p, hsa-miR-548bb-5p, hsa-miR-548c-5p, hsa-miR-548d-5p, hsa-miR-548h-5p, hsa-miR-548i, hsa-miR-548j-3p, hsa-miR-548j-5p, hsa-miR-548o-5p, hsa-miR-548w, hsa-miR-548x-3p, hsa-miR-548y, hsa-miR-5588-5p, hsa-miR-559, hsa-miR-5591-5p, hsa-miR-5698, hsa-miR-5706, hsa-miR-583, hsa-miR-6085, hsa-miR-6090, hsa-miR-6127,
hsa-miR-6129, hsa-miR-6130, hsa-miR-6133, hsa-miR-619-5p, hsa-miR-625-5p, hsa-miR-626, hsa-miR-6506-5p, hsa-miR-663a, hsa-miR-6726-5p, hsa-miR-6734-3p, hsa-miR-6742-5p, hsa-miR-6750-5p, hsa-miR-6754-3p, hsa-miR-6754-5p, hsa-miR-6759-3p, hsa-miR-6760-3p, hsa-miR-6768-5p, hsa-miR-6778-5p, hsa-miR-6785-5p, hsa-miR-6787-5p, hsa-miR-6793-3p, hsa-miR-6797-5p, hsa-miR-6802-3p, hsa-miR-6802-5p, hsa-miR-6809-3p,
hsa-miR-6813-5p, hsa-miR-6815-5p, hsa-miR-6817-3p, hsa-miR-6822-5p, hsa-miR-6825-5p, hsa-miR-6827-5p, hsa-miR-6833-3p, hsa-miR-6834-5p, hsa-miR-6839-5p, hsa-miR-6846-3p, hsa-miR-6855-5p, hsa-miR-6856-3p, hsa-miR-6859-3p, hsa-miR-6865-5p, hsa-miR-6869-5p, hsa-miR-6870-5p, hsa-miR-6873-3p, hsa-miR-6875-3p, hsa-miR-6875-5p, hsa-miR-6876-3p, hsa-miR-6883-5p, hsa-miR-6891-5p, hsa-miR-7106-5p, hsa-miR-7110-3p, hsa-miR-7111-5p,
hsa-miR-7114-5p, hsa-miR-744-5p, hsa-miR-762, hsa-miR-765, hsa-miR-766-5p, hsa-miR-7845-5p, hsa-miR-7854-3p, hsa-miR-7856-5p, hsa-miR-8055, hsa-miR-8056, hsa-miR-8065, hsa-miR-8073, hsa-miR-8081, hsa-miR-920, hsa-miR-921

microRNA set: activation of protein kinase C activity (GO:1990051)
